# phosphotransferase activity, phosphate group as acceptor

Organism: Homo sapiens
Source: Harmonizome dataset GO Molecular Function Annotations
Set type: molecular function
Association: gene-molecular function associations from curated gene annotations
Measurement: association by literature curation

Catalysis of the transfer of a phosphorus-containing group from one compound (donor) to a phosphate group (acceptor). (Gene Ontology, GO_0016776)

Genes (38):
- GUK1 (guanylate kinase 1)
- IP6K3 (inositol hexakisphosphate kinase 3)
- NME7 (NME/NM23 family member 7)
- NME9 (NME/NM23 family member 9)
- MPP2 (MAGUK p55 scaffold protein 2)
- DLG4 (discs large MAGUK scaffold protein 4)
- AK9 (adenylate kinase 9)
- MPP3 (MAGUK p55 scaffold protein 3)
- NME8 (NME/NM23 family member 8)
- DLG3 (discs large MAGUK scaffold protein 3)
- RP2 (RP2 activator of ARL3 GTPase)
- IP6K1 (inositol hexakisphosphate kinase 1)
- CARD11 (caspase recruitment domain family member 11)
- NME5 (NME/NM23 family member 5)
- DLG1 (discs large MAGUK scaffold protein 1)
- NME6 (NME/NM23 nucleoside diphosphate kinase 6)
- PMVK (phosphomevalonate kinase)
- AK2 (adenylate kinase 2)
- PPIP5K1 (diphosphoinositol pentakisphosphate kinase 1)
- AK8 (adenylate kinase 8)
- CMPK2 (cytidine/uridine monophosphate kinase 2)
- NME1 (NME/NM23 nucleoside diphosphate kinase 1)
- NME3 (NME/NM23 nucleoside diphosphate kinase 3)
- AK3 (adenylate kinase 3)
- DLG2 (discs large MAGUK scaffold protein 2)
- PPIP5K2 (diphosphoinositol pentakisphosphate kinase 2)
- AK5 (adenylate kinase 5)
- AK1 (adenylate kinase 1)
- CASK (calcium/calmodulin dependent serine protein kinase)
- IP6K2 (inositol hexakisphosphate kinase 2)
- AK6 (adenylate kinase 6)
- CMPK1 (cytidine/uridine monophosphate kinase 1)
- MPP1 (MAGUK p55 scaffold protein 1)
- TJP2 (tight junction protein 2)
- NME4 (NME/NM23 nucleoside diphosphate kinase 4)
- DTYMK (deoxythymidylate kinase)
- MAGI3 (membrane associated guanylate kinase, WW and PDZ domain containing 3)
- AK7 (adenylate kinase 7)

Link: http://amigo.geneontology.org/amigo/term/GO:0016776
